Organism: Homo sapiens
Source: Enrichr library DisGeNET
Set type: genes associated with a disease
Resource: https://www.disgenet.org

Genes (28):
ACTA1, ANO3, ATP13A2, ATP1A3, CACNA1A, CACNA1B, COL12A1, COL6A1, COL6A2, COL6A3, COLEC11, CP, DNM2, DRD2, DRD5, GCH1, GNAL, HPCA, KCTD17, PNKD, PRRT2, SCP2, SGCE, TBP, TGM6,
THAP1, TOR1A, TRPV4

Gene list: Torticollis
